Organism: Homo sapiens
Source: GTRD 20.06 (part 2 of 2)
Method: at least one ChIP-seq meta-cluster of the factor in the promoter, -1000 to +100 bp from the transcription start site

Bound genes, continued:
HNRNPUL2-BSCL2, HOMER3, HOOK3, HOTAIR, HOXA10, HOXB3, HOXB7, HOXB8, HOXC-AS1, HOXD10, HOXD3, HP1BP3, HPCAL1, HPGD, HRK, HS3ST1, HS3ST2, HS6ST1, HSD17B12, HSDL1, HSH2D, HSP90AA1, HSP90AB1, HSPA12B, HSPA1B,
HSPA4, HSPA4L, HSPA5-DT, HSPA8, HSPA9, HSPH1, HTRA2, HTT, HTT-AS, HYLS1, HYMAI, HYOU1, IARS1, IBA57, IBA57-DT, ID1, ID2, ID2-AS1, IER3, IER5L, IFFO2, IFI27L1, IFITM10, IFT140, IFT46,
IGF2BP1, IGF2BP2, IGFLR1, IKBKB, IKBKB-DT, IL10RA, IL18R1, IL4I1, IL5, IL5RA, ILDR2, ILRUN-AS1, IMMP2L, IMMT, IMP4, IMPA2, INAVA, ING1, ING3, ING5, INGX, INO80, INPP5A, INPPL1, INSM2,
INSR, INTS11, INTS12, INTS14, INTS6, INTS6-AS1, INTS8, IPO4, IPO7, IPO9-AS1, IPPK, IQCE, IQGAP2, IQGAP3, IQSEC1, IQSEC3P3, IRAK1, IRF4, ISCA1, IST1, ITGA2, ITGA4, ITGA7, ITGAE, ITGB3BP,
ITM2C, ITPR2, ITPRID2, ITSN1, JADE1, JAG2, JAGN1, JAM3, JARID2, JKAMP, JMJD6, JPT1, JPX, JSRP1, JUN, JUND, KANK3, KANSL1, KANSL1-AS1, KANSL3, KAT6A, KATNA1, KATNAL2, KATNB1, KATNBL1,
KCNA2, KCNAB2, KCNB1, KCND2, KCNF1, KCNIP4, KCNJ6, KCNK4-CATSPERZ, KCNQ1OT1, KCNQ2, KCTD12, KCTD15, KCTD21, KCTD3, KCTD8, KCTD9, KDELR1, KDM3B, KDM5C, KDM7A, KDSR, KEAP1, KHNYN, KIAA0825, KIAA1191,
KIAA1614, KIAA1671, KIAA1958, KIF13A, KIF17, KIF27, KIF2A, KIF3A, KIF4A, KIF5B, KIRREL2, KITLG, KLF16, KLF3, KLF4, KLF6, KLF7, KLHDC1, KLHDC2, KLHDC4, KLHL2, KLHL21, KLHL24, KLHL27, KLHL36,
KLHL40, KLRG1, KMT2A, KMT2C, KMT5A, KPNA1, KRABD1, KRCC1, KRT79, KRT8, KRTAP9-1, KSR1, KSR2, KTN1, KTN1-AS1, L1CAM, L3HYPDH, L3MBTL3, LACTB, LAMA5, LAMP3, LARP1, LARP4B, LASP1, LBR,
LCA5L, LCLAT1, LDB1, LDHA, LDHD, LDLR, LEF1, LENG9, LEPR, LETM2, LHFPL2, LHX2, LHX6, LHX9, LIAS, LIFR-AS1, LIMD2, LIN52, LIN7B, LIN7C, LIN9, LINC00473, LINC00620, LINC00629, LINC00659,
LINC00664, LINC00857, LINC01018, LINC01089, LINC01134, LINC01140, LINC01231, LINC01287, LINC01336, LINC01547, LINC01554, LINC01607, LINC01738, LINC01779, LINC01833, LINC02226, LINC02482, LINC02506, LINC02609, LINC02610, LINC02731, LINC02746, LINC02777, LINC02798, LINC02983,
LINC02985, LINC03009, LINC03057, LINC03100, LINGO1, LITAF, LKAAEAR1, LMNB1, LMNB1-DT, LMNB2, LMO7, LMX1B-DT, LNCTAM34A, LNP1, LNPK, LOC100130612, LOC100287290, LOC100289230, LOC100420683, LOC100505942, LOC101926907, LOC101927702, LOC101928008, LOC101929408, LOC101929566,
LOC101929657, LOC105369885, LOC105371083, LOC105371240, LOC105371762, LOC105372295, LOC105372480, LOC105372705, LOC105373346, LOC105374971, LOC107984851, LOC107985020, LOC124900188, LOC124903031, LOC124904039, LOC124904695, LOC124904890, LOC124904917, LOC124909376, LOC400622, LONRF3, LPCAT3, LRCH4, LRFN4, LRIG1,
LRIG2-DT, LRP10, LRP2BP, LRP3, LRP6, LRRC2, LRRC32, LRRC37A3, LRRC37A7P, LRRC38, LRRC49, LRRC57, LRRC59, LRRC8D, LRRD1, LRRFIP1, LRRK2, LRWD1, LSM11, LSM14A, LSM2, LSM3, LSM5, LSM8, LSR,
LTBP3, LTBP4, LTBR, LTN1, LTO1, LUC7L2, LURAP1, LY6G5C, LY6H, LY6K, LYRM9, LYST, LZIC, LZTR1, M6PR, MACF1, MACO1, MAEL, MAFF, MAGI3, MAGIX, MAK, MAL, MAN1B1, MAN1B1-DT,
MAN2A2, MAN2C1, MANBA, MANBAL, MAP2K2, MAP2K3, MAP3K12, MAP3K13, MAP3K5, MAP3K7, MAP3K7CL, MAP3K8, MAP4K5, MAP7-AS1, MAPDA, MAPK1, MAPKAPK3, MAPRE2, MAPT, MAPT-IT1, MARCHF6, MARCHF6-DT, MARCKSL1, MARK1, MARK2,
MARK3, MARK4, MARS1, MAST1, MAT2A, MATN1, MATN3, MATR3, MAU2, MBD3L1, MBNL1, MBTD1, MCFD2, MCL1, MCM3AP, MCM4, MCM7, MCOLN1, MCTP1, MCUB, MDM2, MDP1, ME3, MEAF6, MED13,
MED17, MED20, MED22, MED24, MED29, MED8, MEGF9, MEIG1, MELTF, MEPCE, MESP1, MESP2, METAP1, METTL1, METTL23, METTL5, MEX3B, MFGE8, MFN1, MFSD1, MFSD12, MFSD8, MGA, MGAT1, MGAT3,
MGRN1, MIB2, MICALL2, MIGA2, MINCR, MIOS, MIOX, MIR124-1HG, MIR1302-3, MIR142HG, MIR150, MIR153-1, MIR1538, MIR3143, MIR3188, MIR3189, MIR3190, MIR34B, MIR34C, MIR3613, MIR3663, MIR3913-1, MIR4435-2HG, MIR4449, MIR4479,
MIR4521, MIR4530, MIR4695, MIR4757, MIR4767, MIR486-1, MIR486-2, MIR5188, MIR574, MIR6726, MIR6784, MIR6892, MIR770, MIS12, MISO1, MKRN2, MKRN3, MLEC, MLH1, MLKL, MMP15, MMS19, MNT, MOB1B, MON1A,
MORC1, MORC3, MORN3, MOSPD3, MPC1, MPHOSPH9, MPI, MRAS, MRFAP1L2, MRGBP, MRM3, MRNIP, MRNIP-DT, MRPL11, MRPL16, MRPL17, MRPL39, MRPL4, MRPL40, MRPL52, MRPL9, MRPS15, MRPS27, MRPS30, MRPS30-DT,
MRPS5, MRRF, MSANTD2-AS1, MSH3, MSH5, MSI1, MSI2, MSL1, MST1, MSX1, MT1E, MT1JP, MT3, MTCL2, MTDH, MTERF2, MTG2, MTHFD1L, MTHFS, MTO1, MTRFR, MTX2, MUC1, MUC12, MUS81,
MUTYH, MXD1, MYADM, MYB, MYC, MYCL, MYH10, MYL12A, MYL3, MYO10, MYO9A, MYO9B, MYRF, MYRIP, MZF1, N4BP2, NAA10, NAA15, NAA50, NAA50P2, NAA60, NAAA, NADK, NAIF1, NALF1,
NANP, NANS, NAP1L1, NARF, NARF-AS2, NAV2, NBN, NBPF9, NCAPG2, NCAPH, NCBP3, NCEH1, NCK1-DT, NCOA1, NCOR2, NCR3LG1, NDC1, NDEL1, NDOR1, NDRG2, NDST3, NDUFA11, NDUFA7, NDUFAF4, NDUFAF6,
NDUFAF7, NDUFAF8, NDUFB3, NDUFB9, NDUFC1, NDUFV2, NEAT1, NEBL, NECTIN1, NEIL1, NEK8, NEK9, NEMP2, NEMP2-DT, NEO1, NF2, NFAT5, NFE2L1, NFE2L1-DT, NFE2L2, NFIL3, NFKB2, NFKBIA, NFKBID, NGRN,
NHERF2, NHSL3, NIPA1, NIPBL, NKAIN4, NLE1, NME2, NME4, NME6, NMNAT1, NMRAL1, NNT, NOC2L, NOC4L, NOLC1, NOP56, NOP9, NOS3, NOTCH1, NOX4, NPFFR1, NPHS1, NPL, NPPB, NPTN,
NPTXR, NR2C1, NR2E1, NR2F6, NR3C1, NRAV, NRBF2, NRBP1, NRF1, NRIP1, NRP1, NRXN2, NSD2, NSD3, NSFL1C, NSL1, NT5C, NT5C1A, NTAN1, NUAK2, NUB1, NUBP1, NUBP2, NUCLEOLIN, NUDCD2,
NUDT17, NUDT22, NUFIP2, NUMBL, NUP160, NUP214, NUP37, NUP62, NUP98, NXF1, NXPH1, NXPH3, NYAP1, OARD1, OAT, OAZ1, OAZ3, OCEL1, ODC1, OGA, OIP5-AS1, OLFML2A, OPA3, OPRL1, ORC2,
ORC3, OSTM1, OTP, OTUD4, OXR1, P4HB, P4HTM, PABPC1, PABPC4, PABPN1, PACRG, PACS1, PACSIN1, PAFAH1B1, PAIP2, PALB2, PALD1, PALM, PALM3, PAN3, PANK1, PANK1-AS1, PANK4, PANX2, PAPOLA,
PAPOLB, PAPSS1, PARAIL, PARK7, PARL, PARP12, PARP16, PARPBP, PAWRP1, PAX6, PAX7, PAX8-AS1, PAXBP1, PAXIP1, PAXIP1-DT, PBK, PBLD, PBRM1, PCBP2, PCGF1, PCGF5, PCID2, PCIF1, PCK2, PCLO,
PCMTD2, PCNA, PCNT, PCOLCE2, PCSK1N, PCSK7, PCTP, PCYOX1L, PCYT1A, PCYT2, PDCD11, PDCD2L, PDCD6, PDCL3, PDE11A, PDE1B, PDE4C, PDE5A, PDE6D, PDIA3, PDIA5, PDK3, PDLIM1, PDLIM4, PDP2,
PDSS2, PDXK, PDZD11, PEAK1, PEAR1, PELP1, PELP1-DT, PENK, PENK-AS1, PER1, PFKFB2, PFKFB3, PFKL, PFN4, PGAP2, PGAP6, PGGHG, PGM1, PGM2, PGM3, PGR, PGRMC2, PGS1, PHACTR2, PHAX,
PHF12, PHF19, PHF7, PHF8, PHIP, PHTF1, PI4KA, PIANP, PIAS2, PIAS3, PIAS4, PIEZO1, PIEZO1-AS1, PIGP, PIGU, PIK3CB, PIM1, PIM2, PINX1, PIP4P2, PIP5K1B, PIP5KL1, PIPOX, PITHD1, PITPNM2,
PJVK, PKD2L2, PKM, PKMYT1, PKN1, PKP4, PLA2G12A, PLAG1, PLAGL1, PLCB2, PLCD3, PLEKHA8P1, PLEKHB2, PLEKHG2, PLEKHG4B, PLEKHJ1, PLEKHN1, PLGRKT, PLIN5, PLK3, PLOD1, PLPBP, PLPPR3, PLTP, PLXNB1,
PMAIP1, PMM1, PMP22, PMPCA, PMPCB, PNCK, PNMT, PNP, PNPLA2, PNPLA8, PNRC1, PNRC1-DT, PNRC2, POC1A, PODN, PODNL1, POFUT1, POLE4, POLG, POLG-DT, POLK, POLM, POLR1C, POLR2D, POLR3C,
POLR3D, POLR3E, POLRMT, POM121C, POM121L2, POMGNT2, POMK, POMT1, PORCN, PORCN-DT, PPA2, PPARA, PPCDC, PPIB, PPIL2, PPIL6, PPL, PPM1A, PPM1N, PPP1R13L, PPP1R15A, PPP1R16A, PPP1R18, PPP1R2, PPP1R37,
PPP1R3B, PPP1R3C, PPP1R8, PPP2R1B, PPP2R2C, PPP2R5C, PPP2R5D, PPP4R1, PPP4R2, PPP4R3B, PPP4R3B-DT, PPP5D1P, PRAME, PRAME-AS, PRANCR, PRCD, PRCP, PRDM10, PRDM15, PRDX1, PRDX4, PRDX5, PRELID1, PRELID3A, PREPL,
PRH1, PRIMPOL, PRKAB2, PRKAG1, PRKAR1B-AS2, PRKAR2A-AS1, PRKCQ, PRKCQ-AS1, PRKD2, PRKDC, PRKN, PRKRA, PRMT1, PRMT3, PROM1, PRORSD1P, PRPF31, PRPF40A, PRPS2, PRR14L, PRR29, PRR4, PRR5, PRR5-ARHGAP8, PRR7,
PRSS21, PRSS47P, PRXL2A, PRXL2C, PSAP, PSKH2, PSMB7, PSMC3, PSMC5, PSMD14, PSMD14-DT, PSMD5, PSMD7, PSMD7-DT, PSMD8, PSME1, PSME2, PSME3IP1, PSMF1, PSMG2, PSMG4, PTBP1, PTH1R, PTH2, PTHLH,
PTK2, PTK7, PTMA, PTMS, PTOV1, PTP4A2, PTPMT1, PTPN18, PTPN21, PTPN9, PTPRA, PTPRCAP, PTPRT-DT, PUS7, PUSL1, PVT1, PWWP3A, PXK, PXN-AS1, PXT1, PYCR1, PYCR2, PYCR3, PYGO2, PYM1,
QKI, QPCTL, QRICH1, QSER1, R3HDM4, RAB11B, RAB11B-AS1, RAB11FIP4, RAB11FIP5, RAB12, RAB1A, RAB20, RAB24, RAB27A, RAB3A, RAB41, RAB5A, RABEP2, RABIF, RACK1, RAD17, RAD23B, RAD50, RAD51C, RAD51D,
RAD52, RAD9A, RAD9B, RAI1, RANBP2, RAP2C-AS1, RARA, RARG, RARRES1, RARRES2P10, RARS2, RASD1, RASD2, RASGEF1B, RASL11A, RASL12, RASSF1, RAVER1, RAVER2, RB1, RB1-DT, RB1CC1, RBBP7, RBKS, RBL1,
RBL2, RBM12B, RBM12B-DT, RBM18, RBM3, RBM4B, RCAN3, RCC1, RCN1, RCOR2, RCOR3, RDH10, REC8, RECQL, REEP4, RELL2, RELN, REPIN1-AS1, REPS1, REPS2, REST, REV1, REV3L, REXO4, REXO5,
RFC1, RFKP6, RFWD3, RFXANK, RGS10, RGS16, RGS3, RHBDD3, RHBDL3, RHCE, RHEBL1, RHOF, RIBC1, RIC1, RIMS3, RING1, RINT1, RIOX2, RMI1, RMRP, RN7SL263P, RN7SL471P, RN7SL521P, RNA5S12, RNA5SP155,
RNA5SP18, RNA5SP19, RNA5SP207, RNA5SP283, RNA5SP528, RNA5SP532, RNA5SP88, RNF10, RNF115, RNF130, RNF138, RNF157-AS1, RNF166, RNF170, RNF19B, RNF2, RNF213, RNF214, RNF220, RNF227, RNF31, RNF32, RNF32-DT, RNF38, RNF4,
RNF6, RNH1, RNPS1, RNU5F-1, RNU6-7, RNU6ATAC, ROCK1, ROR2, RORA, RORC, RPL11, RPL13A, RPL13P6, RPL14, RPL17, RPL17-C18orf32, RPL18, RPL18A, RPL18AP9, RPL21, RPL23A, RPL23AP79, RPL26, RPL27A, RPL28,
RPL3, RPL31, RPL32, RPL36P12, RPL5, RPL7, RPL7A, RPL9, RPLP0, RPLP1, RPRD1B, RPS12, RPS14, RPS17, RPS19BP1, RPS2, RPS20, RPS23, RPS27L, RPS28, RPS2P29, RPS3, RPS3A, RPS6KA2, RPS6KB2,
RPS6KC1, RPS9, RPSAP17, RPSAP31, RPTOR, RRAD, RRAGC-DT, RRAS2, RREB1, RRP1, RRP7BP, RSAD1, RSAD2, RSBN1L, RSL24D1, RSPRY1, RSRP1, RTKN, RTL10, RTN2, RUBCN, RUFY3, RUNX2, RUNX3, RUSF1,
RUSF1-DT, RWDD3, RWDD3-DT, RWDD4, RXYLT1, S100A10, S100PBP, SAC3D1, SACK1F, SAE1, SAMD11, SAMD13, SAMD14, SAMD4A, SAR1B, SARAF, SART1, SATB2, SAXO3, SBDS, SBNO1-AS1, SCAANT1, SCAMP1, SCAMP1-AS1, SCAMP4,
SCAMP5, SCAND3, SCAP, SCARB1, SCARB2, SCARNA2, SCMH1, SCMH1-DT, SCN11A, SCN9A, SCP2, SDC4, SDCBP, SDCCAG8, SDHA, SDHAP3, SDHC, SEC11A, SEC13, SEC14L1, SEC14L2, SEC14L5, SEC16A, SEC61B, SEH1L,
SELENOF, SELENOS, SELENOT, SELENOV, SEMA6A-AS2, SENP8, SEPTIN11, SEPTIN5, SEPTIN8, SEPTIN9, SERINC5, SERP1, SERPINB6, SERPINB9, SERPINE2, SETD2, SETD5, SF3B2, SGF29, SGK3, SH2B3, SH2D3A, SH3BGR, SHE, SHFL,
SHISA5, SHISA9, SHISAL2A, SIKE1, SIL1, SIM1, SIPA1L1, SIPA1L3, SKIDA1, SLC10A7, SLC12A4, SLC12A5-AS1, SLC12A9, SLC16A1, SLC16A6, SLC1A2, SLC1A2-AS2, SLC1A4, SLC1A5, SLC20A2, SLC22A23, SLC22A31, SLC22A4, SLC24A1, SLC25A16,
SLC25A22, SLC25A28, SLC25A32, SLC25A4, SLC25A45, SLC25A51P4, SLC25A6, SLC26A10P, SLC2A13, SLC2A9, SLC30A4, SLC33A2, SLC35A5, SLC35B1, SLC35B2, SLC35D1, SLC35D2, SLC35E1, SLC35F6, SLC35G1, SLC35H1, SLC36A1, SLC36A4, SLC38A2, SLC38A2-AS1,
SLC38A4-AS1, SLC39A10, SLC39A13, SLC39A3, SLC39A4, SLC40A1, SLC43A1, SLC43A3, SLC45A3, SLC49A3, SLC60A2, SLC60A2-DT, SLC66A1, SLC7A6, SLC7A7, SLC8B1, SLC9A1, SLC9A3-OT1, SLC9A5, SLCO4A1, SLCO5A1, SLCO5A1-AS1, SLFN13, SLMAP, SLX9,
SMAD1, SMAD2, SMAD6, SMAP2, SMARCA4, SMARCD2, SMC1A, SMC3, SMCHD1, SMG1, SMG1P1, SMG5, SMIM1, SMIM13, SMIM14, SMIM14-DT, SMIM19, SMIM43, SMPD2, SMTN, SMURF1, SNAP23, SNAP29, SND1, SNF8,
SNHG12, SNHG15, SNHG17, SNHG29, SNHG32, SNHG5, SNORA13, SNORA14B, SNORA16A, SNORA24B, SNORA26, SNORA48, SNORA50C, SNORA57, SNORA73A, SNORA78, SNORA7A, SNORD101, SNORD104, SNORD15A, SNORD24, SNORD37, SNORD42B, SNORD43, SNORD46,
SNORD48, SNORD49A, SNORD54, SNORD55, SNORD58A, SNORD58B, SNORD95, SNRNP70, SNRPA1, SNRPA1-DT, SNRPB, SNRPD2, SNUPN, SNX1, SNX11, SNX17, SNX19, SNX25, SNX9, SOAT1, SOCS2, SOCS2-AS1, SOCS3, SOD1, SORCS1,
SOS1, SOS2, SP3, SP4, SPAG1, SPAG4, SPATS1, SPC24, SPDYC, SPEN-AS1, SPHK2, SPINDOC, SPIRE1, SPOCD1, SPON2, SPOUT1, SPRED3, SPRYD4, SPSB3, SPSB4, SPTLC1, SRCAP, SRCAP-AS1, SRCIN1, SRD5A3-AS1,
SREK1, SRGAP3, SRP19, SRPK1, SRPK2P1, SRRM2, SRRM2-AS1, SRRM3, SRSF10, SRSF11, SRSF5, SRSF6, SRSF7, SRXN1, SS18, SSBP2, SSBP3P5, SSC5D, SSH1, SSH2, SSPOP, SSR3, SSR4P1, SSU72, SSU72-AS1,
ST6GAL1, ST7-OT4, ST7L, ST8SIA4, ST8SIA5, ST8SIA5-DT, ST8SIA6, STAG3, STAG3L3, STAR, STARD3, STARD7, STAT1, STAT3, STAT5B, STIP1, STK10, STK11, STK17B, STK25, STK38, STMP1, STON1, STOX1, STT3B,
STUB1, STX16, STX16-NPEPL1, STX18, STX18-AS1, STXBP2, STXBP5L, SUCLA2, SUCLA2-AS1, SUCLG2, SUCLG2-DT, SUCO, SUGP1, SULT6B1, SUSD3, SVIP, SWT1, SYAP1, SYCE1, SYCE2, SYCE3, SYK, SYMPK, SYN1, SYNGAP1,
SYNGR2, SYNRG, SYPL1, SYPL1P2, SYPL2, SYT3, SYT9, SYTL1, SYVN1, SZT2, TAB2, TACC3, TADA3, TAF10, TAF12, TAF15, TAF1D, TAF4, TAF8, TAF9, TAFA2, TANGO2, TARDBP, TAS1R1, TASOR,
TATDN1, TATDN3, TBC1D10B, TBC1D14, TBC1D22A, TBC1D31, TBC1D8, TBC1D8-AS1, TBC1D9B, TBCB, TBCD, TBKBP1, TBX1, TBXA2R, TBXAS1, TCEA1, TCF12, TCF19, TCF25, TCF3, TCHP, TCP11L1, TDH, TDH-AS1, TDP1,
TDRD3, TDRD7, TEAD2, TEAD4, TEDC1, TELO2, TENT5C-DT, TEP1, TEPSIN, TERF2, TESC, TESK2, TET1, TEX10, TEX14, TFAM, TFAP2A, TFDP1, TFEB, TGFBRAP1, TGIF2, TGIF2-RAB5IF, THAP5, THAP7, THAP7-AS1,
THAP8, THEM4, THOC1, THOC6, THOC7, THSD4, THUMPD3, THUMPD3-AS1, TICAM1, TICRR, TIFA, TIGD1, TIGD2, TIGD5, TIGD6, TIMM22, TIMM50, TIPIN, TJP2, TJP3, TK1, TK2, TLE2, TLE3, TLE5,
TLK1, TM2D2, TMA16, TMCC1, TMCC1-DT, TMCC2, TMCO4, TMEM109-DT, TMEM11, TMEM11-DT, TMEM116, TMEM121, TMEM127, TMEM129, TMEM138, TMEM147, TMEM147-AS1, TMEM14B, TMEM14B-DT, TMEM150A, TMEM165, TMEM184A, TMEM198, TMEM198B, TMEM203,
TMEM214, TMEM217, TMEM222, TMEM232, TMEM237, TMEM238, TMEM248, TMEM25, TMEM250, TMEM258, TMEM259, TMEM39B, TMEM41A, TMEM42, TMEM50A, TMEM79, TMEM86A, TMEM87B, TMEM91, TMPO, TMPOP2, TMPPE, TMSB4X, TMTC1, TMTC2,
TMUB1, TNFAIP3, TNFRSF10A, TNFRSF10A-DT, TNFSF12, TNFSF12-TNFSF13, TNK1, TNRC6C, TOB1, TOB1-AS1, TOMM22, TOP1MT, TOP2B, TOP3B, TOPAZ1, TOX-DT, TOX2, TP53BP2, TPGS1, TPI1, TPM1, TPM4, TPRG1L, TPRN, TPTEP1,
TRA2A, TRA2B, TRABD-AS1, TRABD2B, TRAF1, TRAF2, TRAF3IP2-AS1, TRAM2, TRAM2-AS1, TRAPPC11, TRAPPC14, TRAPPC9, TRBJ2-5, TRBJ2-6, TRBJ2-7, TRCR1, TRERF1, TRIAP1, TRIB1, TRIB2, TRIM13, TRIM2, TRIM24, TRIM25, TRIM36,
TRIM37, TRIM44, TRIM50, TRIM58, TRIM59, TRIM59-IFT80, TRIM65, TRIP10, TRMT1, TRMT112, TRNAU1AP, TRNT1, TSEN15, TSEN54, TSKU, TSKU-AS1, TSPAN5, TSPEAR-AS1, TSR1, TSSK2, TSSK3, TSTD1, TTC14, TTC14-DT, TTC19,
TTC21B, TTC22, TTC28, TTC3, TTC36-AS1, TTC4, TTC7A, TTC9C, TTI1, TTI2, TTLL1, TTLL11, TTLL3, TTPAL, TUBA1A, TUBA1B, TUBA1C, TUBA8, TUBB4A, TUBB4B, TUBB8, TUBD1, TUBE1, TUBGCP3, TUBGCP6,
TULP4, TUT4, TUT7, TXLNA, TXN2, TXNDC12, TXNDC5, TXNRD2, TYK2, TYSND1, U47924.2, UAP1, UBA2, UBA52, UBAC2, UBAC2-AS1, UBALD1, UBAP2, UBASH3A, UBC, UBE2D4, UBE2E1, UBE2H, UBE2I, UBE2J1,
UBE2L3, UBE2L6, UBE2R2, UBE2W, UBE2Z, UBE4B, UBIAD1, UBOX5, UBQLN1, UBQLN1-AS1, UBTD1, UBTF, UBXN10, UBXN4, UCHL1, UCHL1-DT, UCHL3, UCK1, UCKL1, UFD1, UGP2, UHMK1, UHRF2, UNC119, UNC13A,
UNC50, UNC5A, UNG, UNKL, UPF3B, UPP2, UQCC2, UQCC6, UQCR11, UQCRFS1-DT, URGCP, UROC1, UROD, UROS, USE1, USF1, USHBP1, USP20, USP22, USP3, USP33, USP34, USP34-DT, USP39, USP44,
USP46, USP48, USP49, UTP18, UTP23, UTS2B, VAC14, VARS1, VCP, VDR, VEGFB, VGLL4, VKORC1, VMA21, VMA22, VPS16, VPS29, VPS39, VPS4A, VPS4B, VPS53, VPS9D1, VRK2, VSIR, VSTM2L,
VWA3B, VWA5B2, VWA8-AS1, WAPL-DT, WARS1, WASF2, WASHC2C, WASHC2FP, WBP2, WDR1, WDR18, WDR20, WDR25, WDR26, WDR27, WDR33, WDR45, WDR53, WDR62, WDR70, WDR74, WDR77, WDR81, WDR82, WDR87,
WDR90, WEE1, WHAMM, WIPF3, WIPI2, WNT1, WNT2, WNT5B, WWOX, XBP1, XIAP, XPC, XPOT, XRCC2, XRCC6, XTBD1, YAP1, YARS1, YBEY, YBX1, YBX3, YEATS4, YIPF4, YOD1, YPEL1,
YTHDF2, YWHAB, YWHAQ, YY1, YY1AP1, Y_RNA, Z93930.2, Z94721.1, Z95114.4, Z99572.1, ZBED1, ZBTB10, ZBTB12, ZBTB14, ZBTB2, ZBTB21, ZBTB35, ZBTB4, ZBTB45, ZBTB5, ZBTB7A, ZC2HC1C, ZC3H12C, ZC3H14, ZC3H18,
ZC3H4, ZC3H7A, ZC3HAV1, ZCCHC2, ZCCHC7, ZCCHC8, ZCWPW1, ZDHHC1, ZDHHC12, ZDHHC17, ZDHHC21, ZDHHC23, ZDHHC5, ZDHHC7, ZEB1, ZEB1-AS1, ZFAND1, ZFAND5, ZFAND6, ZFC3H1, ZFP3-DT, ZFP30, ZFP36, ZFP36L2, ZFP37,
ZFP69, ZFPL1, ZFPM1, ZFTA, ZFYVE21, ZKSCAN2, ZMIZ1-AS1, ZMYM2, ZMYND11, ZMYND19, ZNF106, ZNF148, ZNF180, ZNF195, ZNF200, ZNF202, ZNF205, ZNF213-AS1, ZNF24, ZNF248, ZNF26, ZNF267, ZNF276, ZNF277, ZNF280B,
ZNF280D, ZNF3, ZNF324B, ZNF329, ZNF337-AS1, ZNF33B, ZNF34, ZNF341, ZNF341-AS1, ZNF354B, ZNF367, ZNF384, ZNF395, ZNF397, ZNF425, ZNF428, ZNF444, ZNF445, ZNF460, ZNF460-AS1, ZNF467, ZNF496, ZNF500, ZNF514, ZNF517,
ZNF529, ZNF529-AS1, ZNF542P, ZNF555, ZNF558, ZNF570, ZNF573, ZNF584, ZNF592, ZNF607, ZNF623, ZNF639, ZNF641, ZNF644, ZNF646, ZNF653, ZNF654, ZNF655, ZNF664, ZNF668, ZNF689, ZNF697, ZNF71, ZNF76, ZNF766,
ZNF77, ZNF771, ZNF774, ZNF780B, ZNF785, ZNF792, ZNF814, ZNF821, ZNF839, ZNF850-DT, ZPBP2, ZSCAN12, ZSCAN16, ZSCAN22, ZSCAN31, ZSCAN5A, ZSCAN9, ZSWIM7, ZYX, ZZZ3

Factor: RBM14 (RNA binding motif protein 14)
